GO term: nuclear chromosome
Species: Xenopus tropicalis
Database: Gene Ontology annotations
Description: A chromosome that encodes the nuclear genome and is found in the nucleus of a eukaryotic cell during the cell cycle phases when the nucleus is intact.
Identifier: GO:0000228
Parent terms: is a chromosome; part of nuclear lumen
Child terms with annotated genes: condensed nuclear chromosome (24); GINS complex (4); Swr1 complex (10); nuclear origin of replication recognition complex (7); epsilon DNA polymerase complex (4); Ino80 complex (12); Swi5-Sfr1 complex (2); Slx1-Slx4 complex (2); Set3 complex (2); nuclear replication fork (19); Rpd3L-Expanded complex (2); Sin3-type complex (8); CMG complex (7)
Aspect: cellular component
Evidence codes: IBA biological aspect of ancestor; IEA electronic annotation; ISS sequence or structural similarity

Genes annotated directly (6):
- baz1a (bromodomain adjacent to zinc finger domain 1A): is active in, IBA
- fignl1 (fidgetin-like 1): located in, ISS
- mcm2 (minichromosome maintenance complex component 2): located in, IEA
- smarcb1 (SWI/SNF related BAF chromatin remodeling complex subunit B1): located in, IEA
- spidr (scaffold protein involved in DNA repair): is active in, IBA
- spo11 (SPO11 initiator of meiotic double strand breaks): is active in, IBA

Further genes annotated to more specific terms (97):
actr5, actr6, actr8, brms1, brms1l, ccnb1ip1, cfdp1, dmap1, dmc1, ep400, etaa1, gins1, gins2, gins3, gins4, hormad1, hus1, iho1, ing3, ino80, ino80b, ino80c, ino80e, kash5, kmt2e,
LOC100145162, LOC101735078, LOC116412090, lrwd1, mcm4, mcm5, mcm6.2, mcm7, mcrs1, mei4, mms22l, nfrkb, orc1, orc2, orc3, orc4, orc5, orc6, phf12, pola1, pola2, pold1, pold2, pold3, pole,
pole2, pole3, pole4, prim1, prim2, psmc3ip, rad1, rad50, rad51, rad9a, rad9b, rnf212, rnf212b, rpa1, rpa2, rpa3, ruvbl1, ruvbl2, sap130, setd5, sfr1, shoc1, sin3a, sin3b, sinhcaf,
six6os1, slx1a, slx4, smarcal1, suds3, swi5, syce1, syce2, sycp1, sycp2, sycp2l, sycp3, tex11, tfpt, timeless, tipin, tmod4, tonsl, wdhd1, zmcm3, znhit1, zranb3
